# thiamine metabolic process

Organism: Escherichia coli K-12
Source: Gene Ontology annotations
Aspect: biological process
Evidence codes: EXP inferred from experiment; IBA biological aspect of ancestor; IEA electronic annotation

The chemical reactions and pathways involving thiamine (vitamin B1), a water soluble vitamin present in fresh vegetables and meats, especially liver.

Genes annotated directly (3):
- yajO (1-deoxyxylulose-5-phosphate synthase YajO): acts upstream of or within, EXP PMID:15292217
- yjjX (inosine/xanthosine triphosphatase): acts upstream of or within, EXP PMID:15292217 | involved in, IBA
- thiK (thiamine kinase): involved in, IEA

Further genes annotated to more specific terms (12):
- cof (HMP-PP phosphatase)
- dxs (1-deoxy-D-xylulose-5-phosphate synthase)
- iscS (cysteine desulfurase IscS)
- pdxK (pyridoxine/pyridoxal/pyridoxamine kinase)
- thiC (phosphomethylpyrimidine synthase)
- thiD (bifunctional hydroxymethylpyrimidine kinase/phosphomethylpyrimidine kinase)
- thiE (thiamine phosphate synthase)
- thiG (1-deoxy-D-xylulose 5-phosphate:thiol sulfurtransferase)
- thiH (2-iminoacetate synthase)
- thiI (tRNA uridine 4-sulfurtransferase)
- thiL (thiamine monophosphate kinase)
- thiM (hydroxyethylthiazole kinase)

Identifier: GO:0006772
Synonyms: thiamin metabolic process; thiamin metabolism; thiamine metabolism; vitamin B1 metabolic process; vitamin B1 metabolism
Parent terms: is a primary alcohol metabolic process; is a thiamine-containing compound metabolic process
Child terms with annotated genes: thiamine biosynthetic process (12)
